Pathway: Peptide ligand-binding receptors
Species: Rattus norvegicus
Database: Reactome, Enrichment Map gene sets
Identifier: R-RNO-375276.1
Note: members projected from human orthologs

Genes (174):
Ackr2, Ackr3, Ackr4, Agt, Agtr1, Agtr2, Anxa1, Apln, Aplnr, App, Avp, Avpr1a, Avpr2, Bdkrb1, Bdkrb2, Brs3, C3, C3ar1, C5, C5ar1, C5ar2, Cck, Cckar, Cckbr, Ccl1,
Ccl11, Ccl12, Ccl17, Ccl19, Ccl20, Ccl21, Ccl25, Ccl27, Ccl3, Ccl4, Ccl5, Ccl6, Ccl9, Ccr10, Ccr3, Ccr4, Ccr5, Ccr6, Ccr7, Ccr8, Ccr9, Ccrl2, Cx3cl1, Cx3cr1, Cxcl1,
Cxcl10, Cxcl11, Cxcl12, Cxcl13, Cxcl16, Cxcl2, Cxcl3, Cxcl6, Cxcl9, Cxcr1, Cxcr2, Cxcr3, Cxcr4, Cxcr5, Cxcr6, Ece1, Ece2, Edn1, Edn2, Edn3, Ednra, Ednrb, F2, F2r, F2rl1,
F2rl2, F2rl3, Fpr1, Fpr2, Fpr2l3, Gal, Galr1, Galr2, Galr3, Gper1, Gpr37, Gpr37l1, Grp, Grpr, Hcrt, Hcrtr1, Hcrtr2, Hebp1, Insl3, Kel, Kiss1, Kiss1r, Kng1, Mc1r, Mc2r,
Mc3r, Mc4r, Mc5r, Mchr1, Nln, Nmb, Nmbr, Nms, Nmu, Nmur1, Nmur2, Npb, Npbwr1, Npff, Npffr1, Npffr2, Nps, Npsr1, Npw, Npy, Npy1r, Npy4r, Npy5r, Nts, Ntsr1,
Ntsr2, Oprd1, Oprk1, Oprl1, Oprm1, Oxt, Oxtr, Pdyn, Penk, Pf4, Pmch, Pnoc, Pomc, Ppbp, Ppy, Prlh, Prlhr, Prok1, Prok2, Prokr1, Prokr2, Psap, Pyy, Qrfp, Qrfprl,
Rln1, Rln3, Rxfp1, Rxfp2, Rxfp3, Sst, Sstr1, Sstr2, Sstr3, Sstr4, Sstr5, Tac1, Tac3, Tacr1, Tacr2, Tacr3, Trh, Trhr, Uts2, Uts2b, Uts2r, Xcl1, Xcr1, Xk
